# NUP192

Organism: Saccharomyces cerevisiae
Source: YeastEnrichr library PPI Hubs BioGRID 2018
Set type: interaction partners of the named gene

Genes (53):
- ADH1 (alcohol dehydrogenase ADH1)
- ASM4 (FG-nucleoporin ASM4)
- CDC19 (pyruvate kinase CDC19)
- ECM1 (Ecm1p)
- ENO2 (phosphopyruvate hydratase ENO2)
- ESC1 (Esc1p)
- GLE1 (nucleoporin GLE1)
- GLE2 (RNA export factor GLE2)
- GPM1 (phosphoglycerate mutase GPM1)
- HSP104 (chaperone ATPase HSP104)
- ISW1 (chromatin-remodeling ATPase ISW1)
- MEX67 (Mex67p)
- MIR1 (Mir1p)
- MLP1 (Mlp1p)
- MLP2 (Mlp2p)
- NAB2 (mRNA-binding protein NAB2)
- NAM7 (ATP-dependent RNA helicase NAM7)
- NDC1 (Ndc1p)
- NIC96 (linker nucleoporin NIC96)
- NSP1 (FG-nucleoporin NSP1)
- NUP1 (FG-nucleoporin NUP1)
- NUP100 (FG-nucleoporin NUP100)
- NUP116 (FG-nucleoporin NUP116)
- NUP145 (nucleocytoplasmic transporter NUP145)
- NUP2 (nucleoporin NUP2)
- NUP42 (FG-nucleoporin NUP42)
- NUP49 (FG-nucleoporin NUP49)
- NUP53 (FG-nucleoporin NUP53)
- NUP57 (FG-nucleoporin NUP57)
- NUP60 (FG-nucleoporin NUP60)
- NUP82 (linker nucleoporin NUP82)
- NUP84 (Nup84p)
- PDC1 (indolepyruvate decarboxylase 1)
- PFK1 (6-phosphofructokinase subunit alpha)
- PFK2 (6-phosphofructokinase subunit beta)
- POM152 (Pom152p)
- POM34 (Pom34p)
- PUF3 (mRNA-binding protein PUF3)
- RPS1B (40S ribosomal protein eS1 RPS1B)
- RRP17 (rRNA-processing protein RRP17)
- SAC3 (Sac3p)
- SEH1 (Seh1p)
- SIR4 (chromatin-silencing protein SIR4)
- SPT21 (Spt21p)
- SSA1 (Hsp70 family ATPase SSA1)
- SSA2 (Hsp70 family chaperone SSA2)
- SSB2 (Hsp70 family ATPase SSB2)
- TDH3 (glyceraldehyde-3-phosphate dehydrogenase (phosphorylating) TDH3)
- TEF1 (translation elongation factor EF-1 alpha)
- TEF2 (translation elongation factor EF-1 alpha)
- TUB1 (alpha-tubulin TUB1)
- YCK1 (serine/threonine protein kinase YCK1)
- YEF3 (translation elongation factor EF-3)
